Organism: Homo sapiens
Source: Enrichr library GO Biological Process 2026
Set type: genes annotated to a Gene Ontology biological process
Resource: http://www.geneontology.org/

Genes (18):
ABCA1, ABCG1, CES1, CLSTN3, CRP, IL6, ITGAV, ITGB3, NFKBIA, NR1H2, NR1H3, PPARA, PPARD, PPARG, PTPN2, TNF, TREM2, TTC39B

Gene list: Negative Regulation of Lipid Storage (GO:0010888)
